skin (part 6 of 6)
Mus musculus, Alliance of Genome Resources curated wild-type expression

Identifier: EMAPA:17525
Parent terms: is a organ; part of integumental system
Child terms with annotated genes: cervical sinus (1); dermis (324); epidermis (719); vibrissa (2127); hair (1025); hair follicle (1476); brown fat (647); limb skin (151); skin gland (57); skin muscle (5); sweat gland (8); back skin (221); tail skin (5); head skin (66); mystacial pad (2140); trunk skin (17); epidermal-dermal junction (3); dermo-epidermal junction (2)
Aspect: anatomical structure
Further genes annotated only to more specific terms: 1364

Genes expressed here, continued:
- Slco5a1: (TS28, RT-PCR) PMID:19043588
- Slit2: (TS22, RNA in situ) PMID:14681479
- Slit3: (TS21, RNA in situ) PMID:10349621; (TS22, RNA in situ) PMID:10349621; 1 more
- Slitrk5: (TS28, northern) PMID:14550773
- Slitrk6: (TS28, northern) PMID:14550773
- Slx9: (TS22, RNA in situ) PMID:12466854; (TS28, RT-PCR) PMID:12466854
- Smad1: (TS26, immunohistochemistry) PMID:26023097
- Smad2: (TS26, immunohistochemistry) PMID:26023097; (TS20, immunohistochemistry) PMID:12799085; 1 more
- Smad5: (TS26, immunohistochemistry) PMID:26023097
- Smagp: (TS28, knock-in reporter) PMID:24194600
- Smap2 (small ArfGAP 2): (TS28, RT-PCR) PMID:21574244
- Smarcad1: (TS20, RNA in situ) PMID:1283314
- Smarcd2: (TS28, knock-in reporter) PMID:24194600
- Smarcd3 (SWI/SNF related BAF chromatin remodeling complex subunit D3): (TS22, RT-PCR) PMID:19494835; (TS24, RT-PCR) PMID:19494835; 1 more
- Smc1a: (TS22, RNA in situ) PMID:14681479
- Smc2: (TS28, RT-PCR); (TS22, RNA in situ) PMID:14681479
- Smc3: (TS22, RNA in situ) PMID:14681479
- Smc4: (TS22, RNA in situ) PMID:14681479
- Smim11: (TS28, RT-PCR) PMID:12466854; (TS22, RNA in situ) PMID:14681479; 1 more
- Smim8: (TS28, knock-in reporter) PMID:24194600
- Smoc2: (TS28, knock-in reporter) PMID:24194600
- Smpd1: (TS22, RNA in situ) PMID:14681479; (TS26, RT-PCR) PMID:29044125
- Smpd2: (TS22, RNA in situ) PMID:14681479
- Smpx: (TS22, RNA in situ) PMID:14681479
- Smurf1: (TS28, knock-in reporter) PMID:24194600
- Snai2: (TS28, knock-in reporter) PMID:24194600
- Snapin: (TS28, knock-in reporter) PMID:24194600
- Snhg1: (TS24, RNA in situ) PMID:15226823
- Snhg8: (TS22, RNA in situ) PMID:14681479
- Snrnp200: (TS28, knock-in reporter) PMID:24194600
- Snw1: (TS22, RNA in situ) PMID:14681479
- Snx15: (TS28, knock-in reporter) PMID:24194600
- Snx18: (TS28, knock-in reporter) PMID:24194600
- Snx22: (TS28, knock-in reporter) PMID:24194600
- Snx27: (TS28, knock-in reporter) PMID:24194600
- Snx3: (TS28, knock-in reporter) PMID:24194600
- Socs1: (TS28, knock-in reporter) PMID:24194600
- Sod1: (TS26, immunohistochemistry) PMID:18716442; (TS21, RNA in situ) PMID:17786570; 12 more
- Sod2: (TS22, immunohistochemistry) PMID:21710439; (TS26, RNA in situ) PMID:21710439; 10 more
- Sod3 (superoxide dismutase 3, extracellular): (TS23, RNA in situ) PMID:21156216; (TS26, RNA in situ) PMID:21156216; 4 more
- Son: (TS22, RNA in situ) PMID:12466854; (TS22, RNA in situ) PMID:14681479; 1 more
- Sort1: (TS28, knock-in reporter) PMID:24194600
- Sos1: (TS28, northern) PMID:1631150
- Sos2: (TS28, northern) PMID:1631150
- Sostdc1: (TS28, knock-in reporter) PMID:23994639; (TS28, knock-in reporter) PMID:24194600; 5 more
- Sox10: (TS22, knock-in reporter) PMID:23333945; (TS23, knock-in reporter) PMID:23333945; 5 more
- Sox11: (TS22, RNA in situ) PMID:14681479
- Sox15: (TS28, RT-PCR)
- Sox18: (TS27, immunohistochemistry) PMID:37576598; (TS28, knock-in reporter) PMID:24194600
- Sox2: (TS28, RT-PCR); (TS21, immunohistochemistry) PMID:23948231
- Sox21: (TS25, RT-PCR) PMID:19470461; (TS27, RT-PCR) PMID:19470461; 2 more
- Sox4 (SRY (sex determining region Y)-box 4): (TS28, RT-PCR)
- Sox4os: (TS28, RT-PCR) PMID:26802803
- Sox5: (TS22, RNA in situ) PMID:14681479; (TS27, northern) PMID:9755172
- Sox6: (TS28, RT-PCR); (TS27, northern) PMID:9755172
- Sox9: (TS28, RT-PCR); (TS26, RT-PCR) PMID:29044125; 1 more
- Sp5: (TS28, knock-in reporter) PMID:24194600
- Sp6: (TS27, RT-PCR) PMID:14551215
- Spag1: (TS28, northern) PMID:10527845; (TS24, northern) PMID:10527845
- Spag5: (TS22, RNA in situ) PMID:14681479
- Sparc: (TS26, northern) PMID:3339096
- Spast: (TS28, knock-in reporter) PMID:24194600; (TS22, RNA in situ) PMID:14681479
- Spata2: (TS28, knock-in reporter) PMID:24194600
- Spatc1l: (TS22, RNA in situ) PMID:12466854
- Spdef: (TS22, RNA in situ) PMID:14681479
- Sphk1: (TS26, RT-PCR) PMID:29044125
- Sphk2: (TS26, RT-PCR) PMID:29044125
- Spink2 (serine peptidase inhibitor, Kazal type 2): (TS28, knock-in reporter) PMID:24194600
- Spink8: (TS28, RT-PCR) PMID:19164599; (TS22, RT-PCR) PMID:19164599
- Spint1 (serine protease inhibitor, Kunitz type 1): (TS28, RT-PCR) PMID:20152175
- Spint2: (TS28, RT-PCR) PMID:20152175
- Spo11: (TS23, RNA in situ) PMID:21267068
- Spp1: (TS26, northern) PMID:3339096
- Sprr1a: (TS25, RT-PCR) PMID:31410202; (TS27, RT-PCR) PMID:31410202; 2 more
- Sprr1b: (TS28, knock-in reporter) PMID:24194600; (TS25, RT-PCR) PMID:31410202; 2 more
- Sprr2a1: (TS26, northern) PMID:10431239; (TS27, northern) PMID:10431239
- Sprr2b: (TS23, RNA in situ) PMID:21267068
- Sprr2d: (TS27, RT-PCR) PMID:31410202; (TS23, RT-PCR) PMID:31410202; 2 more
- Sprr2g: (TS25, RT-PCR) PMID:31410202; (TS27, RT-PCR) PMID:31410202; 1 more
- Sprr2h: (TS23, RT-PCR) PMID:31410202; (TS27, RT-PCR) PMID:31410202; 2 more
- Spry1: (TS28, RT-PCR) PMID:23123965
- Spry2: (TS28, RT-PCR) PMID:23123965
- Spry4: (TS28, RT-PCR) PMID:23123965
- Sptbn2: (TS28, knock-in reporter) PMID:24194600
- Sptlc2: (TS22, RNA in situ) PMID:14681479
- Sptlc3: (TS22, RNA in situ) PMID:14681479; (TS26, RT-PCR) PMID:29044125
- Sptssa: (TS28, knock-in reporter) PMID:24194600
- Sqle (squalene epoxidase): (TS28, RT-PCR)
- Sqstm1: (TS28, RT-PCR)
- Srcin1: (TS28, knock-in reporter) PMID:24194600
- Srd5a3: (TS28, knock-in reporter) PMID:24194600
- Srebf1: (TS22, RNA in situ) PMID:14681479
- Srgap3: (TS22, RNA in situ) PMID:14681479
- Srms: (TS28, RT-PCR)
- Srp9: (TS28, knock-in reporter) PMID:24194600
- Srpk1: (TS22, RNA in situ) PMID:14681479
- Srprb: (TS28, knock-in reporter) PMID:24194600
- Ssbp2: (TS28, knock-in reporter) PMID:24194600
- Sspn: (TS26, immunohistochemistry) PMID:17036050
- Sst: (TS28, knock-in reporter) PMID:24194600
- Sstr1: (TS28, RT-PCR)
- St14: (TS28, knock-in reporter) PMID:24194600; (TS28, RT-PCR) PMID:20152175
- Stag1: (TS25, immunohistochemistry) PMID:22415368; (TS22, RNA in situ) PMID:14681479
- Stag2: (TS25, immunohistochemistry) PMID:22415368; (TS22, RNA in situ) PMID:14681479
- Stam2: (TS23, knock-in reporter) PMID:22143071; (TS25, knock-in reporter) PMID:22143071; 4 more
- Stambp: (TS28, knock-in reporter) PMID:24194600
- Stard10: (TS28, knock-in reporter) PMID:24194600
- Stat1: (TS28, RT-PCR)
- Stat3: (TS28, RT-PCR)
- Stat5a: (TS28, RT-PCR)
- Stat5b: (TS28, RT-PCR)
- Steap3: (TS28, knock-in reporter) PMID:24194600
- Stil: (TS22, RNA in situ) PMID:14681479
- Stim2: (TS28, knock-in reporter) PMID:24194600
- Stk17b: (TS28, RNA in situ) PMID:16517594
- Stk25: (TS22, RNA in situ) PMID:14681479
- Stk26: (TS22, RNA in situ) PMID:14681479
- Stk32c: (TS28, knock-in reporter) PMID:24194600
- Stk36: (TS21, RNA in situ) PMID:10806483
- Stk38 (serine/threonine kinase 38): (TS22, RNA in situ) PMID:14681479; (TS28, knock-in reporter) PMID:24194600
- Stmn3: (TS22, RNA in situ) PMID:14681479
- Stmn4: (TS22, RNA in situ) PMID:14681479
- Stox2: (TS28, knock-in reporter) PMID:24194600
- Strn3: (TS28, knock-in reporter) PMID:24194600
- Strn4: (TS28, knock-in reporter) PMID:24194600
- Sts: (TS26, RNA in situ) PMID:9348204
- Stx16: (TS28, knock-in reporter) PMID:24194600
- Stx18: (TS28, knock-in reporter) PMID:24194600
- Stx19: (TS28, knock-in reporter) PMID:24194600; (TS27, immunohistochemistry) PMID:16420529; 4 more
- Stx2: (TS25, western) PMID:1581962; (TS28, knock-in reporter) PMID:24194600
- Stx3: (TS28, knock-in reporter) PMID:24194600
- Sucla2: (TS22, RNA in situ) PMID:14681479
- Suclg1: (TS22, RNA in situ) PMID:14681479
- Suclg2: (TS22, RNA in situ) PMID:14681479
- Suco: (TS28, northern) PMID:20440000
- Sufu (SUFU negative regulator of hedgehog signaling): (TS28, knock-in reporter) PMID:24194600; (TS20, RNA in situ) PMID:10920228
- Sugt1: (TS28, knock-in reporter) PMID:24194600
- Sulf2: (TS23, knock-in reporter) PMID:17116694
- Sult2a1 (sulfotransferase family 2A, dehydroepiandrosterone (DHEA)-preferring, member 1): (TS28, RT-PCR) PMID:12639899
- Sult2b1: (TS22, RNA in situ) PMID:14681479; (TS28, RT-PCR) PMID:12639899
- Sumo1: (TS28, knock-in reporter) PMID:24194600
- Sumo3: (TS28, RT-PCR) PMID:12466854
- Sun2: (TS28, knock-in reporter) PMID:24194600
- Suox: (TS22, RNA in situ) PMID:14681479
- Supt16: (TS22, RNA in situ) PMID:14681479
- Supv3l1: (TS28, knock-in reporter) PMID:19937380
- Susd6: (TS28, knock-in reporter) PMID:24194600
- Sv2b: (TS22, RNA in situ) PMID:14681479
- Svep1: (TS28, knock-in reporter) PMID:24194600
- Syn3: (TS28, knock-in reporter) PMID:24194600
- Syncrip: (TS22, RNA in situ) PMID:14681479
- Syne1: (TS22, RNA in situ) PMID:14681479
- Syne2: (TS22, RNA in situ) PMID:14681479
- Syne3: (TS28, knock-in reporter) PMID:24194600
- Synj1: (TS28, RT-PCR) PMID:12466854
- Synm: (TS28, knock-in reporter) PMID:24194600
- Synrg: (TS28, knock-in reporter) PMID:24194600
- Syt1: (TS22, RNA in situ) PMID:14681479
- Syt11: (TS22, RNA in situ) PMID:14681479
- Syt13: (TS22, RNA in situ) PMID:14681479
- Syt2: (TS22, RNA in situ) PMID:14681479
- Syt3: (TS22, RNA in situ) PMID:14681479
- Syt6: (TS22, RNA in situ) PMID:17953485; (TS22, RNA in situ) PMID:14681479
- Syt7: (TS22, RNA in situ) PMID:14681479
- Tab2: (TS22, RNA in situ) PMID:14681479
- Tac1: (TS22, RNA in situ) PMID:14681479; (TS22, RNA in situ) PMID:17953485
- Tac2 (tachykinin 2): (TS28, RT-PCR)
- Tac4: (TS28, RT-PCR) PMID:12383518
- Tacc3: (TS25, RNA in situ) PMID:11025203; (TS21, RNA in situ) PMID:11025203
- Tacr3 (tachykinin receptor 3): (TS28, RT-PCR); (TS22, RNA in situ) PMID:14681479
- Tada1: (TS28, knock-in reporter) PMID:24194600
- Taf3: (TS22, RNA in situ) PMID:14681479
- Tank: (TS28, RT-PCR)
- Tardbp: (TS28, knock-in reporter) PMID:24194600
- Tatdn2: (TS28, knock-in reporter) PMID:24194600
- Tbcb: (TS28, northern) PMID:17217416
- Tbck: (TS28, knock-in reporter) PMID:24194600
- Tbk1: (TS22, RNA in situ) PMID:14681479
- Tbr1: (TS26, RNA in situ) PMID:7619531; (TS24, RNA in situ) PMID:7619531; 1 more
- Tbxa2r: (TS28, RT-PCR)
- Tcaim: (TS28, knock-in reporter) PMID:24194600
- Tcf12: (TS22, RNA in situ) PMID:14681479; (TS28, RT-PCR) PMID:8861960
- Tcf25: (TS22, RNA in situ) PMID:12107429
- Tcf4: (TS22, RNA in situ) PMID:14681479; (TS23, RNA in situ) PMID:21267068
- Tcf7: (TS22, RNA in situ) PMID:14681479; (TS23, RNA in situ) PMID:21267068
- Tcf7l1: (TS22, RNA in situ) PMID:14681479; (TS23, RNA in situ) PMID:21267068
- Tcf7l2: (TS22, RNA in situ) PMID:14681479; (TS22, RNA in situ) PMID:17953485; 1 more
- Tcra: (TS28, RT-PCR) PMID:2052354
- Tcrd: (TS28, RT-PCR) PMID:2052354
- Tdrd12: (TS28, northern) PMID:12787504
- Tead4 (TEA domain family member 4): (TS28, RT-PCR) PMID:17913785
- Tec: (TS24, RNase protection) PMID:10343129; (TS20, RNA in situ) PMID:9419413; 1 more
- Tecr: (TS22, RNA in situ) PMID:14681479
- Tenm1: (TS22, RNA in situ) PMID:14681479
- Tenm2: (TS22, RNA in situ) PMID:14681479; (TS22, RNA in situ) PMID:17953485
- Tenm3: (TS22, RNA in situ) PMID:14681479
- Tent4a: (TS28, knock-in reporter) PMID:24194600
- Tert: (TS27, RNase protection) PMID:9582020; (TS28, RNase protection) PMID:9582020
- Tesk2 (testis-specific kinase 2): (TS22, RNA in situ) PMID:14681479
- Tex2: (TS28, knock-in reporter) PMID:24194600
- Tfap2a: (TS23, RT-PCR) PMID:7525178; (TS24, RT-PCR) PMID:7525178; 13 more
- Tfap2b: (TS23, RNA in situ) PMID:7555706; (TS23, RNA in situ) PMID:21267068; 4 more
- Tfap2c: (TS24, RT-PCR) PMID:18353300; (TS21, RNA in situ) PMID:12711551
- Tfb2m: (TS28, RT-PCR)
- Tff1: (TS28, RT-PCR) PMID:12466854
- Tff2: (TS28, RT-PCR) PMID:12466854
- Tgfa: (TS28, northern) PMID:8877107; (TS28, RT-PCR) PMID:24825892; 1 more
- Tgfb1: (TS24, RNA in situ) PMID:2015789; (TS26, RT-PCR) PMID:27665369; 1 more
- Tgfb3: (TS28, knock-in reporter) PMID:24194600
- Tgfbr1: (TS24, immunohistochemistry) PMID:9879710; (TS22, RNA in situ) PMID:14681479; 5 more
- Tgfbr2: (TS21, immunohistochemistry) PMID:9879710; (TS22, immunohistochemistry) PMID:9879710; 3 more
- Tgm1: (TS22, immunohistochemistry) PMID:23896968; (TS24, immunohistochemistry) PMID:23896968; 2 more
- Tgm2 (transglutaminase 2, C polypeptide): (TS28, RT-PCR) PMID:15857675; (TS26, northern) PMID:9448282
- Tgm3: (TS24, RT-PCR) PMID:15740639; (TS28, knock-in reporter) PMID:24194600; 8 more
- Tgtp1: (TS22, RNA in situ) PMID:14681479
- Tgtp2: (TS22, RNA in situ) PMID:14681479
- Th: (TS22, RNA in situ) PMID:14681479
- Thbd: (TS28, knock-in reporter) PMID:24194600
- Thbs1: (TS28, knock-in reporter) PMID:24194600
- Thbs4: (TS28, RT-PCR)
- Thra: (TS22, RNA in situ) PMID:14681479; (TS28, knock-in reporter) PMID:24194600
- Thrsp: (TS22, RNA in situ) PMID:14681479
- Thsd1: (TS28, knock-in reporter) PMID:24194600
- Tiam1: (TS28, RT-PCR) PMID:12466854
- Timm22: (TS28, knock-in reporter) PMID:24194600
- Timp1: (TS28, northern) PMID:9013889; (TS28, northern) PMID:11052264; 1 more
- Timp2: (TS28, northern) PMID:11052264; (TS28, northern) PMID:9013889; 2 more
- Timp3: (TS28, northern) PMID:9285822; (TS28, northern) PMID:9013889; 2 more
- Timp4: (TS28, northern) PMID:9013889
- Tiprl: (TS28, knock-in reporter) PMID:24194600
- Tjp1 (tight junction protein 1): (TS23, RT-PCR) PMID:31410202; (TS24, immunohistochemistry) PMID:16420529; 3 more
- Tk1: (TS22, RNA in situ) PMID:14681479
- Tkt: (TS22, RNA in situ) PMID:14681479; (TS28, RT-PCR)
- Tle1: (TS22, RNA in situ) PMID:14681479; (TS24, RNA in situ) PMID:8645603
- Tle3: (TS20, RNA in situ) PMID:8645603; (TS22, RNA in situ) PMID:14681479; 1 more
- Tle5: (TS23, RNA in situ) PMID:21267068
- Tlk1: (TS28, knock-in reporter) PMID:24194600
- Tlr2: (TS28, RT-PCR)
- Tlr4: (TS26, RT-PCR) PMID:29044125
- Tm4sf4: (TS28, knock-in reporter) PMID:24194600
- Tm7sf3 (transmembrane 7 superfamily member 3): (TS22, RNA in situ) PMID:14681479
- Tmco6: (TS28, knock-in reporter) PMID:24194600
- Tmed10: (TS28, knock-in reporter) PMID:24194600
- Tmeff1: (TS22, RNA in situ) PMID:14681479
- Tmem100: (TS27, knock-in reporter) PMID:25538155
- Tmem106b (transmembrane protein 106B): (TS28, knock-in reporter) PMID:24194600
- Tmem119: (TS28, knock-in reporter) PMID:24194600
- Tmem129: (TS28, knock-in reporter) PMID:24194600
- Tmem131l (transmembrane 131 like): (TS22, RNA in situ) PMID:14681479; (TS22, RNA in situ) PMID:17953485
- Tmem132a: (TS28, knock-in reporter) PMID:24194600
- Tmem161b: (TS28, knock-in reporter) PMID:24194600
- Tmem176b: (TS22, RNA in situ) PMID:14681479
- Tmem184b: (TS28, knock-in reporter) PMID:24194600
- Tmem222: (TS28, knock-in reporter) PMID:24194600
- Tmem248: (TS28, knock-in reporter) PMID:24194600
- Tmem26: (TS28, RT-PCR) PMID:21980401
- Tmem43: (TS28, knock-in reporter) PMID:24194600
- Tmem50b: (TS28, RT-PCR) PMID:12466854; (TS22, RNA in situ) PMID:14681479
- Tmem79: (TS28, knock-in reporter) PMID:24194600
- Tmod2: (TS28, knock-in reporter) PMID:24194600
- Tmod3 (tropomodulin 3): (TS22, RNA in situ) PMID:14681479
- Tmpo: (TS28, RT-PCR); (TS22, RNA in situ) PMID:14681479
- Tmprss13: (TS28, RT-PCR)
- Tmprss15: (TS22, RNA in situ) PMID:12466854
- Tmprss2: (TS28, RT-PCR) PMID:12466854; (TS28, RT-PCR) PMID:20152175
- Tmprss3: (TS22, RNA in situ) PMID:12466854
- Tmt1b: (TS28, knock-in reporter) PMID:24194600
- Tmtc4: (TS28, knock-in reporter) PMID:24194600
- Tmub2: (TS28, knock-in reporter) PMID:24194600
- Tmx2: (TS28, knock-in reporter) PMID:24194600
- Tnc: (TS25, northern) PMID:1717349; (TS28, northern) PMID:1717349; 1 more
- Tnf: (TS26, RT-PCR) PMID:20703245; (TS27, RT-PCR) PMID:37576598; 1 more
- Tnfrsf11b: (TS23, RNA in situ) PMID:9108485; (TS28, northern) PMID:9108485
- Tnfrsf12a: (TS27, northern) PMID:10551889; (TS28, northern) PMID:10551889
- Tnfrsf18: (TS28, knock-in reporter) PMID:24194600; (TS28, immunohistochemistry) PMID:16155000; 1 more
- Tnfrsf19: (TS25, RT-PCR) PMID:10764796
- Tnfrsf1a: (TS28, knock-in reporter) PMID:24194600
- Tnfrsf23 (tumor necrosis factor receptor superfamily, member 23): (TS28, northern) PMID:12102730
- Tnfsf18: (TS28, knock-in reporter) PMID:24194600
- Tnip1 (TNFAIP3 interacting protein 1): (TS28, knock-in reporter) PMID:24194600
- Tnk1: (TS28, knock-in reporter) PMID:24194600
- Tnks2 (tankyrase, TRF1-interacting ankyrin-related ADP-ribose polymerase 2): (TS28, knock-in reporter) PMID:24194600
- Tnmd: (TS28, northern) PMID:12714610; (TS27, northern) PMID:11357195
- Tnni3: (TS22, RNA in situ) PMID:14681479
- Tnpo2: (TS28, knock-in reporter) PMID:24194600
- Tnrc6a: (TS22, RNA in situ) PMID:14681479
- Tnxb: (TS28, knock-in reporter) PMID:24194600
- Toe1: (TS28, knock-in reporter) PMID:24194600
- Tomm6: (TS28, knock-in reporter) PMID:24194600
- Tomm70a: (TS22, RNA in situ) PMID:14681479
- Top2a: (TS22, RNA in situ) PMID:14681479
- Topors: (TS21, immunohistochemistry) PMID:22912899
- Tor1aip1 (torsin A interacting protein 1): (TS28, knock-in reporter) PMID:24194600
- Tox4: (TS28, knock-in reporter) PMID:24194600
- Tpbg: (TS20, immunohistochemistry) PMID:15977177; (TS21, immunohistochemistry) PMID:15977177
- Tpcn1: (TS28, knock-in reporter) PMID:24194600
- Tpcn2: (TS28, knock-in reporter) PMID:24194600
- Tpi1: (TS22, RNA in situ) PMID:14681479
- Tpp1: (TS28, RT-PCR)
- Tppp: (TS28, knock-in reporter) PMID:24194600
- Tprg1: (TS28, RNA in situ) PMID:18256694; (TS28, RT-PCR) PMID:18256694
- Tprg1l: (TS28, RT-PCR) PMID:18256694
- Tprn: (TS28, knock-in reporter) PMID:24194600
- Tpsab1: (TS22, RNA in situ) PMID:16777228; (TS24, RNA in situ) PMID:16777228; 2 more
- Tpsb2: (TS24, RNA in situ) PMID:16777228; (TS22, RNA in situ) PMID:16777228; 1 more
- Trac: (TS28, RT-PCR)
- Traf4: (TS22, RNA in situ) PMID:14681479
- Trappc10: (TS22, RNA in situ) PMID:14681479; (TS28, RT-PCR) PMID:12466854
- Trappc2: (TS28, knock-in reporter) PMID:24194600
- Trappc2b (trafficking protein particle complex 2B): (TS28, knock-in reporter) PMID:24194600
- Trbv14: (TS28, RT-PCR)
- Trem2: (TS24, immunohistochemistry) PMID:38505612
- Trerf1: (TS28, northern) PMID:12556907
- Trib1: (TS28, knock-in reporter) PMID:24194600
- Trib2 (tribbles pseudokinase 2): (TS28, knock-in reporter) PMID:24194600
- Trim11: (TS28, northern) PMID:18275850
- Trim25: (TS22, RNA in situ) PMID:14681479
- Trim27: (TS28, RT-PCR) PMID:22556269
- Trim29: (TS23, RNA in situ) PMID:21267068
- Trim37 (tripartite motif-containing 37): (TS22, RNA in situ) PMID:11578880
- Trim59: (TS28, knock-in reporter) PMID:24194600
- Trip13: (TS28, knock-in reporter) PMID:24194600; (TS22, RNA in situ) PMID:14681479
- Trip6: (TS28, northern) PMID:10826496; (TS24, RNA in situ) PMID:10826496
- Trit1: (TS22, RNA in situ) PMID:14681479
- Trmt1l: (TS28, RT-PCR) PMID:17198746
- Trp53: (TS28, RT-PCR); (TS28, knock-in reporter) PMID:24194600
- Trp53bp2: (TS22, RNA in situ) PMID:14681479
- Trp53inp1: (TS22, RNA in situ) PMID:14681479
- Trp63: (TS24, immunohistochemistry) PMID:20424325; (TS24, immunohistochemistry) PMID:18353300; 3 more
- Trpc5: (TS28, knock-in reporter) PMID:24194600
- Trpc6: (TS28, knock-in reporter) PMID:24194600
- Trpm2: (TS22, RNA in situ) PMID:12466854; (TS28, RT-PCR) PMID:12466854
- Trpm7: (TS28, knock-in reporter) PMID:24194600
- Trps1: (TS24, RNA in situ) PMID:18054290; (TS20, RNA in situ) PMID:14516672; 4 more
- Trpv1: (TS24, immunohistochemistry) PMID:16142452; (TS28, immunohistochemistry) PMID:16142452; 4 more
- Try4: (TS28, knock-in reporter) PMID:24194600
- Tsc2: (TS28, northern) PMID:8777431; (TS27, northern) PMID:8777431; 1 more
- Tsc22d1: (TS22, RNA in situ) PMID:10473130; (TS22, RNA in situ) PMID:14681479
- Tsg101: (TS28, RT-PCR)
- Tslp: (TS26, RT-PCR) PMID:20703245
- Tspan11: (TS28, knock-in reporter) PMID:24194600
- Tspan18: (TS28, knock-in reporter) PMID:24194600
- Tspear: (TS28, RT-PCR) PMID:12466854
- Tst: (TS22, RNA in situ) PMID:14681479; (TS28, knock-in reporter) PMID:24194600
- Ttc3: (TS28, RT-PCR) PMID:12466854; (TS22, RNA in situ) PMID:14681479
- Ttc9: (TS26, western) PMID:22917536; (TS28, western) PMID:22917536
- Ttpa: (TS28, RNase protection) PMID:10553000
- Ttyh1: (TS22, RNA in situ) PMID:14681479; (TS22, RNA in situ) PMID:17953485
- Tubb2a: (TS28, RT-PCR)
- Tubb3: (TS22, immunohistochemistry) PMID:19776009
- Tubb4a: (TS28, RT-PCR); (TS22, RNA in situ) PMID:14681479
- Tubb5: (TS28, RT-PCR)
- Tulp3: (TS28, knock-in reporter) PMID:24194600
- Twf1: (TS22, RNA in situ) PMID:14681479
- Twist1: (TS28, northern) PMID:1840517; (TS27, northern) PMID:1840517
- Twist2: (TS23, RNA in situ) PMID:7589808; (TS28, knock-in reporter) PMID:24194600; 2 more
- Twsg1: (TS28, RT-PCR)
- Txndc5: (TS28, knock-in reporter) PMID:24194600
- Txnip: (TS22, RNA in situ) PMID:14681479; (TS28, knock-in reporter) PMID:24194600
- Tyms: (TS28, knock-in reporter) PMID:24194600
- Tyr: (TS27, RNA in situ) PMID:1280558; (TS23, western) PMID:8901055
- Tyrp1: (TS27, RNA in situ) PMID:1280558
- Tyw1: (TS28, knock-in reporter) PMID:24194600
- U2af1: (TS28, RT-PCR) PMID:12466854
- Ubash3a: (TS22, RNA in situ) PMID:12466854
- Ube2b: (TS28, knock-in reporter) PMID:24194600
- Ube2e2: (TS28, knock-in reporter) PMID:24194600
- Ube2g1: (TS28, knock-in reporter) PMID:24194600
- Ube2g2: (TS22, RNA in situ) PMID:14681479; (TS28, RT-PCR) PMID:12466854
- Ube2h: (TS28, RT-PCR)
- Ube2j1: (TS28, knock-in reporter) PMID:24194600
- Ube2k: (TS22, RNA in situ) PMID:14681479
- Ube2m: (TS28, knock-in reporter) PMID:24194600
- Ube2o: (TS28, knock-in reporter) PMID:24194600
- Ube3b: (TS22, RNA in situ) PMID:14681479
- Ube3c: (TS22, RNA in situ) PMID:14681479; (TS28, knock-in reporter) PMID:24194600
- Ube4b (ubiquitination factor E4B): (TS22, RNA in situ) PMID:14681479
- Ubr2: (TS28, knock-in reporter) PMID:24194600
- Ubr4: (TS22, RNA in situ) PMID:14681479
- Ubxn2a: (TS28, knock-in reporter) PMID:24194600
- Uchl1: (TS28, RT-PCR); (TS22, RNA in situ) PMID:14681479
- Uck2: (TS22, RNA in situ) PMID:14681479
- Ugcg: (TS26, RT-PCR) PMID:29044125
- Ugdh: (TS22, RNA in situ) PMID:14681479
- Ugt1a6a (UDP glucuronosyltransferase 1 family, polypeptide A6A): (TS22, RNA in situ) PMID:14681479
- Ugt1a6b: (TS22, RNA in situ) PMID:14681479
- Ugt2a2: (TS22, RNA in situ) PMID:14681479
- Ugt2b34: (TS22, RNA in situ) PMID:14681479; (TS23, RNA in situ) PMID:21267068
- Unc13b: (TS28, knock-in reporter) PMID:24194600
- Uncx: (TS22, RNA in situ) PMID:14681479
- Uox: (TS22, RNA in situ) PMID:14681479
- Uqcr10: (TS22, RNA in situ) PMID:14681479
- Uqcrb: (TS22, RNA in situ) PMID:14681479
- Uqcrc1: (TS22, RNA in situ) PMID:14681479
- Uqcrc2: (TS22, RNA in situ) PMID:14681479
- Uqcrh: (TS23, RNA in situ) PMID:21267068; (TS22, RNA in situ) PMID:14681479
- Urb1: (TS28, RT-PCR) PMID:12466854; (TS22, RNA in situ) PMID:12466854
- Uri1: (TS23, immunohistochemistry) PMID:9878255
- Urod: (TS22, RNA in situ) PMID:14681479
- Uros: (TS22, RNA in situ) PMID:14681479
- Usp10: (TS28, RT-PCR)
- Usp14: (TS28, knock-in reporter) PMID:24194600
- Usp16: (TS22, RNA in situ) PMID:14681479; (TS28, RT-PCR) PMID:12466854
- Usp17la: (TS28, RT-PCR)
- Usp2: (TS24, immunohistochemistry) PMID:14686789; (TS28, knock-in reporter) PMID:24194600
- Usp22: (TS28, knock-in reporter) PMID:24194600
- Usp25: (TS28, RT-PCR) PMID:12466854
- Usp3: (TS28, knock-in reporter) PMID:24194600
- Usp38: (TS28, knock-in reporter) PMID:24194600
- Uts2: (TS28, knock-in reporter) PMID:24194600
- Vamp2: (TS22, RNA in situ) PMID:14681479
- Vamp8: (TS28, knock-in reporter) PMID:24194600
- Vangl1 (VANGL planar cell polarity 1): (TS25, RNA in situ) PMID:16487141; (TS22, RNA in situ) PMID:16487141
- Vangl2: (TS20, RNA in situ) PMID:16487141; (TS25, RNA in situ) PMID:16487141
- Vars1: (TS22, RNA in situ) PMID:14681479
- Vars2: (TS22, RNA in situ) PMID:14681479
- Vav3: (TS23, RNA in situ) PMID:21267068
- Vcan: (TS28, RT-PCR) PMID:8530092
- Vcl: (TS28, RT-PCR)
- Vdac2: (TS22, RNA in situ) PMID:14681479
- Vegfb: (TS28, RT-PCR)
- Vegfd: (TS23, RNA in situ) PMID:11279005; (TS25, RNA in situ) PMID:9622638
- Vezt (vezatin, adherens junctions transmembrane protein): (TS28, knock-in reporter) PMID:24194600
- Vim: (TS22, RNA in situ) PMID:14681479; (TS28, western) PMID:24142690; 1 more
- Vopp1: (TS28, knock-in reporter) PMID:24194600
- Vps13c (vacuolar protein sorting 13C): (TS28, knock-in reporter) PMID:24194600
- Vps26c: (TS22, RNA in situ) PMID:14681479; (TS22, RNA in situ) PMID:12466854; 1 more
- Vps35: (TS28, RT-PCR)
- Vps39: (TS28, knock-in reporter) PMID:24194600
- Vps4a: (TS28, knock-in reporter) PMID:24194600
- Vti1a: (TS28, knock-in reporter) PMID:24194600
- Vwa1: (TS28, knock-in reporter) PMID:24194600
- Vwa2: (TS28, northern) PMID:14506275; (TS27, RT-PCR) PMID:14506275; 3 more
- Vwf: (TS28, RT-PCR) PMID:16956626
- Wapl: (TS22, RNA in situ) PMID:14681479
- Wars1: (TS28, knock-in reporter) PMID:24194600
- Wars2: (TS28, knock-in reporter) PMID:24194600; (TS22, RNA in situ) PMID:14681479
- Washc3: (TS28, knock-in reporter) PMID:24194600
- Wbp1l (WW domain binding protein 1 like): (TS28, knock-in reporter) PMID:24194600
- Wdfy1: (TS23, RT-PCR) PMID:17673451; (TS28, RT-PCR) PMID:17673451; 2 more
- Wdr12: (TS28, knock-in reporter) PMID:24194600
- Wdr4 (WD repeat domain 4): (TS28, RT-PCR) PMID:12466854; (TS28, RT-PCR) PMID:10950928
- Wdr5: (TS28, northern) PMID:11551928
- Whamm (WAS protein homolog associated with actin, golgi membranes and microtubules): (TS28, knock-in reporter) PMID:24194600
- Wif1: (TS22, RNA in situ) PMID:14681479; (TS23, RNA in situ) PMID:21267068
- Wls: (TS22, RNA in situ) PMID:20549736; (TS26, RT-PCR) PMID:29044125
- Wnk1: (TS22, RNA in situ) PMID:14681479
- Wnt1: (TS28, RNase protection) PMID:17943183
- Wnt10a: (TS22, RNA in situ) PMID:14681479; (TS25, RNA in situ) PMID:11973284; 5 more
- Wnt10b: (TS23, RNA in situ) PMID:21267068; (TS28, RNase protection) PMID:17943183; 2 more
- Wnt11: (TS28, RNase protection) PMID:17943183; (TS28, RT-PCR); 1 more
- Wnt2: (TS28, RNase protection) PMID:17943183; (TS27, northern) PMID:17943183; 2 more
- Wnt2b (wingless-type MMTV integration siteWNT): (TS28, RNase protection) PMID:17943183
- Wnt3 (WNT family member 3): (TS22, RNA in situ) PMID:17953485; (TS22, RNA in situ) PMID:14681479; 5 more
- Wnt3a: (TS28, RNase protection) PMID:17943183; (TS28, RT-PCR); 2 more
- Wnt4 (WNT family member 4): (TS22, RNA in situ) PMID:14681479; (TS28, RT-PCR) PMID:21574244; 2 more
- Wnt5a: (TS23, RNA in situ) PMID:21267068; (TS28, RT-PCR) PMID:29245976; 3 more
- Wnt5b: (TS28, RNase protection) PMID:17943183; (TS28, RT-PCR)
- Wnt6: (TS23, RNA in situ) PMID:21267068; (TS22, RNA in situ) PMID:14681479; 2 more
- Wnt7a: (TS23, RNA in situ) PMID:21267068; (TS22, RNA in situ) PMID:17953485; 2 more
- Wnt7b: (TS20, RNA in situ) PMID:15226823; (TS28, RNase protection) PMID:17943183; 3 more
- Wnt8a (WNT family member 8A): (TS28, RNase protection) PMID:17943183; (TS23, RNA in situ) PMID:21267068; 1 more
- Wnt9a: (TS22, RNA in situ) PMID:14681479; (TS23, RNA in situ) PMID:21267068
- Wnt9b: (TS28, RNase protection) PMID:17943183
- Wsb2: (TS28, knock-in reporter) PMID:24194600
- Wt1: (TS22, RNA in situ) PMID:14681479
- Wtip: (TS28, knock-in reporter) PMID:24194600
- Wwox: (TS28, immunohistochemistry) PMID:17360458
- Xcr1: (TS28, RT-PCR)
- Xiap (X-linked inhibitor of apoptosis): (TS28, RT-PCR)
- Xlr5c: (TS27, RT-PCR) PMID:8828036
- Xpnpep3: (TS28, knock-in reporter) PMID:24194600
- Xpo1: (TS22, RNA in situ) PMID:14681479
- Xrcc1: (TS28, RT-PCR)
- Xrcc3: (TS28, knock-in reporter) PMID:24194600
- Yars1: (TS22, RNA in situ) PMID:14681479
- Yars2: (TS22, RNA in situ) PMID:14681479
- Ybey: (TS28, RT-PCR) PMID:12466854
- Ybx2: (TS28, northern) PMID:11566752
- Yju2: (TS28, knock-in reporter) PMID:24194600
- Ylpm1: (TS28, knock-in reporter) PMID:24194600
- Yod1: (TS28, knock-in reporter) PMID:24194600
- Ypel1: (TS28, knock-in reporter) PMID:24194600
- Ypel3: (TS28, knock-in reporter) PMID:24194600
- Ywhae: (TS22, RNA in situ) PMID:14681479
- Ywhag: (TS22, RNA in situ) PMID:14681479
- Ywhah (tyrosine 3-monooxygenase/tryptophan 5-monooxygenase activation protein, eta polypeptide): (TS22, RNA in situ) PMID:14681479; (TS28, RT-PCR)
- Ywhaq: (TS28, RT-PCR)
- Ywhaz: (TS28, RT-PCR)
- Zbed4 (zinc finger, BED type containing 4): (TS28, knock-in reporter) PMID:24194600
- Zbtb16: (TS22, RNA in situ) PMID:14681479
- Zbtb18: (TS22, RNA in situ) PMID:14681479
- Zbtb20: (TS22, RNA in situ) PMID:17953485; (TS22, RNA in situ) PMID:14681479
- Zbtb4: (TS28, knock-in reporter) PMID:24194600
- Zbtb43: (TS28, knock-in reporter) PMID:24194600
- Zbtb5 (zinc finger and BTB domain containing 5): (TS28, knock-in reporter) PMID:24194600
- Zbtb7b: (TS22, RNA in situ) PMID:8702912
- Zeb2: (TS22, RNA in situ) PMID:14681479
- Zfand5: (TS22, RNA in situ) PMID:14681479
- Zfhx4: (TS28, RT-PCR) PMID:10873665
- Zfp106: (TS28, northern) PMID:27418600
- Zfp14: (TS28, knock-in reporter) PMID:24194600
- Zfp148: (TS28, knock-in reporter) PMID:24194600
- Zfp185: (TS27, RT-PCR) PMID:8828036; (TS27, northern) PMID:8828036
- Zfp207: (TS28, knock-in reporter) PMID:24194600
- Zfp24: (TS23, RNA in situ) PMID:18096443; (TS24, RNA in situ) PMID:18096443
- Zfp275: (TS27, RT-PCR) PMID:8828036
- Zfp346: (TS28, knock-in reporter) PMID:24194600
- Zfp354a: (TS28, RT-PCR)
- Zfp358: (TS22, RNA in situ) PMID:14681479
- Zfp36: (TS28, RT-PCR)
- Zfp36l1: (TS28, RT-PCR)
- Zfp385a: (TS22, knock-in reporter) PMID:10585558
- Zfp420: (TS28, knock-in reporter) PMID:24194600
- Zfp449: (TS28, RT-PCR) PMID:25546433
- Zfp503: (TS22, RNA in situ) PMID:14681479
- Zfp516: (TS22, RNA in situ) PMID:14681479
- Zfp536 (zinc finger protein 536): (TS28, knock-in reporter) PMID:24194600
- Zfp558: (TS22, RNA in situ) PMID:14681479
- Zfp60 (zinc finger protein 60): (TS28, knock-in reporter) PMID:24194600
- Zfp788: (TS22, RNA in situ) PMID:14681479
- Zfp871: (TS28, knock-in reporter) PMID:24194600
- Zfp92 (zinc finger protein 92): (TS27, RT-PCR) PMID:8828036
- Zfp932: (TS28, RT-PCR) PMID:21177534
- Zfp961: (TS28, knock-in reporter) PMID:24194600
- Zfpl1: (TS28, knock-in reporter) PMID:24194600
- Zfpm1: (TS22, RNA in situ) PMID:14681479
- Zfyve21: (TS28, knock-in reporter) PMID:24194600
- Zfyve9: (TS28, western) PMID:25170969
- Zhx3: (TS28, knock-in reporter) PMID:24194600; (TS22, RNA in situ) PMID:14681479
- Zmiz2 (zinc finger, MIZ-type containing 2): (TS28, knock-in reporter) PMID:24194600
- Zrsr2: (TS28, RT-PCR)
- Zscan21: (TS28, knock-in reporter) PMID:24194600
- Zwilch: (TS28, knock-in reporter) PMID:24194600
- Zzef1: (TS28, knock-in reporter) PMID:24194600
